Organism: Homo sapiens
Source: Rat Genome Database disease ontology annotations
Evidence codes: ISS sequence or structural similarity

Genes annotated directly (1):
- PRPH2 (peripherin 2): ISS from MouseDO

Disease: partial central choroid dystrophy
Identifier: DOID:9822
Synonyms: central areolar choroidal dystrophy; central areolar choroid dystrophy; partial central choroidal dystrophy
Parent terms: is a hereditary choroidal atrophy
Child terms with annotated genes: Central Areolar Choroidal Dystrophy 2 (1)
